Organism: Arabidopsis thaliana
Source: Plant Cistrome DAP-seq (O'Malley et al. 2016)
Assay: DAP-seq on native, methylated leaf genomic DNA
Peaks: 81
Target rule: peak summit from 1,000 bp upstream to 200 bp downstream of the gene start

Genes with a peak near their start (30):
AHP3, AT1G01490, AT1G11125, AT1G73530, AT1G77992, AT1G79910, AT2G26970, AT3G01580, AT3G14520, AT3G27290, AT3G41762, AT4G00305, AT4G10890, AT4G20330, AT4G21630, AT5G04760, AT5G05330, AT5G06930, AT5G46980, AT5G53030, AT5G61710, BAC2, EXO70C1, FIB2, MIR319a,
NTM1, PBS1, RAB8C, SDC, UGT84B2

Regulon: WUS binding targets
Family: Homeobox
Product: Homeodomain-like superfamily protein
GEO sample: GSM1925377
